Transcription factor: ZNF532 (zinc finger protein 532)
Species: Homo sapiens
Database: ChEA3, ARCHS4 co-expression library
Content: the 300 genes whose expression follows the factor's most closely across public RNA-seq samples

Co-expressed genes (300):
SALL2, CECR2, LRRN1, KIF1B, AUTS2, RBFOX2, SEMA6A, DPYSL3, NREP, PTPRS, RCOR2, CDH2, VANGL2, PHC1, ABI2, FNBP1L, ADGRL2, MYH10, PTPRD, MPDZ, TRIM71, TUBB2B, CACHD1, DPYSL5, IL17RD,
CRMP1, FBN3, ENAH, GPC4, NLGN4X, ZNF608, LIN28A, ADD2, MAP2, PBX1, DCHS1, NCAM1, QKI, TEAD2, OAZ1, CBX5, MAGED4B, ACVR2B, PTPRG, FZD3, SOX2, PODXL, TCF7L1, TMEFF1, TRIM2,
ARHGAP21, SEPTIN3, FGFR1, RGMA, SALL1, ZNF423, CACNG7, GJC1, FZD7, DNMT3B, MYEF2, HIP1, ROBO1, MAGI1, DRAXIN, DCLK2, NEO1, TUBA1A, ADGRL3, NLGN2, VRTN, AASS, STOX2, IGLON5, CEP170,
NKAIN1, MARCKSL1, CYBA, ZIC3, KIDINS220, ARPC1B, CLASP2, IGF2BP1, RUFY3, ZSCAN10, TUB, DPYSL2, EXTL3, KDM5B, DBN1, RAC2, VAMP8, IGF2BP3, MAP1B, FAT3, SOX11, TAGLN2, MTCL2, ANXA11, ELF4,
GLI2, PRR13, ANOS1, VASH2, DCLK1, CLASP1, PLEKHG4B, AGAP1, ANK2, CNTNAP2, ZNF704, LRRK1, INPP5F, CLIC1, FRAS1, RND2, ST8SIA2, TJP1, GLI3, PRDM14, WASF3, ADAMTS7, USP22, C13orf42, TP53BP1,
CD24, SBK1, LCP1, QSER1, SEPHS1, AFDN, SDK2, CSK, ZNF462, BMPR1A, HLA-A, CXADR, LLGL1, DZIP1, GPR173, ADCY2, TUBB3, TTC3, ABHD12B, KIAA1549, SCAMP2, NOVA1, PHC1P1, KIAA0408, NES,
HCLS1, POU3F3, CHD7, ZIC2, TENM3, HHLA1, GRIA1, ILDR2, TMEM178B, ARHGEF9, MAGED1, WSB1, SLC7A3, PHF21B, TENM4, NBEA, PLP2, PSIP1, FAM131B, AK2, B4GALNT4, TET1, SCRN1, SYT11, EFHD2,
UNC13D, NAV2, RHOG, LMAN2, SIPA1L2, ZNF738, GPR176, GABRB3, ZNF618, GRK6, NINL, CDON, FMNL2, PHLDB1, PSME1, ZFP42, ALDH7A1, LAPTM5, KIF3C, COL4A5, CTNNA2, SYNGR2, TMEM47, ZFHX4, FEZ1,
APELA, BICD1, RPS6KA1, PFN1, WNK3, PTPN6, PPP6R1, PFN2, GTF2I, MAGED4, GRK2, NASP, PNMA8A, MEGF10, EFNB2, PREX2, CAMSAP2, TNKS, APBB2, CD53, FERMT3, KIF1A, BPTF, CSRNP3, CASK,
ARPC3, POGZ, SALL4, CTNND2, LRP6, DPPA4, TERF1, MLLT11, YWHAE, KIF5C, GULP1, CNTFR, PCDHB2, TCF4, GSTO1, PTK2, CBX1, CCND3, JTB, STXBP2, EFS, CLDN6, TUBB, KALRN, GRIK5,
PPP1CA, RASAL2, PKIA, ARHGAP30, TRIM25, PGAP1, MN1, CADM4, NYNRIN, MSANTD3-TMEFF1, PRELID1, TALDO1, DNAJB5, CLIP3, WDFY3, NANOG, FAT4, SFRP1, BCAP31, MAGI2, NOVA2, DOCK2, ATAT1, DPYSL4, PSMB10,
ARPC4, LRIG1, CRIPTO, GPSM3, KLHL7, WIPF1, TSPAN11, PRRC2B, IKZF1, CELSR3, ABHD14B, CGNL1, NFASC, AKAP6, PPP2R2B, LGALS9, SNRPN, ADGRE5, EPHA4, HLA-E, PTPN13, NLN, KLHL23, NR2F1, CORO1A
